GO term: outer acrosomal membrane
Species: Gallus gallus
Database: Gene Ontology annotations
Description: The acrosomal membrane region that underlies the plasma membrane of the sperm. This membrane fuses with the sperm plasma membrane as part of the acrosome reaction.
Identifier: GO:0002081
Parent terms: is a cytoplasmic vesicle membrane; part of acrosomal membrane
Aspect: cellular component
Evidence codes: IEA electronic annotation

Genes annotated directly (1):
- TEKT3 (tektin 3): located in, IEA
